Organism: Gallus gallus
Source: Gene Ontology annotations
Aspect: biological process
Evidence codes: IEA electronic annotation

Genes annotated directly (1):
- ZCCHC8 (zinc finger CCHC-type containing 8): involved in, IEA

GO term: co-transcriptional lncRNA 3' end processing, cleavage and polyadenylation pathway
Any process involved in transcription termination-coupled 3' processing of RNA polymerase II lncRNA transcripts by the 3' end cleavage and addition of a poly(A) tail.
Identifier: GO:0180034
Parent terms: is a co-transcriptional RNA 3'-end processing, cleavage and polyadenylation pathway; is a lncRNA processing
